cell fate commitment (GO:0045165)
Drosophila melanogaster, FlyEnrichr library GO Biological Process GeneRIF Predicted zscore

Set type: genes predicted for the term from their co-expression with genes already linked to it

Genes (93):
- 18w (18 wheeler)
- ab (abrupt)
- AGO1 (Argonaute-1)
- Antp (Antennapedia)
- ara (araucan)
- B-H1 (BarH1)
- bou (boudin)
- bowl (brother of odd with entrails limited)
- brk (brinker)
- Btk (Bruton tyrosine kinase)
- Cad99C (Cadherin 99C)
- CBP (sarcoplasmic calcium-binding protein)
- ci (cubitus interruptus)
- Cirl (Calcium-independent receptor for alpha-latrotoxin)
- crb (crumbs)
- CtBP (C-terminal Binding Protein)
- dally (division abnormally delayed)
- DCP2 (Decapping protein 2)
- Delta (delta)
- Dlish (Dachs ligand with SH3s)
- Dll (Distal-less)
- dlp (dally-like)
- Doc2 (Dorsocross2)
- drl (derailed)
- ds (dachsous)
- ec (echinus)
- EcR (Ecdysone receptor)
- ed (echinoid)
- emc (extra macrochaetae)
- en (engrailed)
- exd (extradenticle)
- eyg (eyegone)
- Fas3 (Fasciclin 3)
- fj (four-jointed)
- fra (frazzled)
- ft (fat)
- fz (frizzled)
- fz2 (frizzled 2)
- Gli (Gliotactin)
- grh (grainy head)
- grn (grain)
- hbs (hibris)
- heph (hephaestus)
- hh (hedgehog)
- hid (head involution defective)
- ihog (interference hedgehog)
- Inx2 (Innexin 2)
- Inx3 (Innexin 3)
- jing (jing)
- kkv (krotzkopf verkehrt)
- knk (knickkopf)
- kug (kugelei)
- Lac (Lachesin)
- mav (maverick)
- mid (midline)
- mirr (mirror)
- mth (methuselah)
- N (Notch)
- nkd (naked cuticle)
- noc (no ocelli)
- Nrg (Neuroglian)
- Nrx-IV (Neurexin IV)
- numb (numb)
- ogre (optic ganglion reduced)
- pk (prickle)
- PlexB (Plexin B)
- pon (partner of numb)
- Psi (P-element somatic inhibitor)
- ptc (patched)
- pzg (putzig)
- robo2 (roundabout 2)
- rols (rolling pebbles)
- S (Star)
- salm (spalt major)
- sano (serrano)
- sas (stranded at second)
- sd (scalloped)
- sdk (sidekick)
- Sema2b (Semaphorin 2b)
- Ser (Serrate)
- shg (shotgun)
- sinu (sinuous)
- tara (taranis)
- TBPH (TAR DNA-binding protein-43 homolog)
- tkv (thickveins)
- Toll-7 (Toll-7)
- Tollo (tollo)
- trn (tartan)
- uif (uninflatable)
- vari (varicose)
- vn (vein)
- wg (wingless)
- Wnt5 (Wnt oncogene analog 5)
